Structure: apical ectodermal ridge dorsal fin
Species: Danio rerio
Database: Alliance of Genome Resources curated wild-type expression
Description: Apical ectodermal ridge that is part of the dorsal fin.
Identifier: ZFA:0000090
Parent terms: is a anatomical entity; is a apical ectodermal ridge; part of dorsal fin
Aspect: zebrafish anatomy

Genes expressed here (9):
- apoeb (apolipoprotein Eb): (Hatching:Long-pec, RNA in situ); (Pharyngula:High-pec, RNA in situ)
- cd63 (CD63 molecule): (Larval:Protruding-mouth, RNA in situ); (Hatching:Long-pec, RNA in situ)
- gdf6a (growth differentiation factor 6a): (Hatching:Long-pec, RNA in situ); (Pharyngula:High-pec, RNA in situ); 2 more
- im:7150988 (im:7150988): (Pharyngula:High-pec, RNA in situ); (Hatching:Long-pec, RNA in situ)
- ogna (osteoglycin, paralog a): (Pharyngula:High-pec, RNA in situ); (Hatching:Long-pec, RNA in situ)
- rbp4 (retinol binding protein 4, plasma): (Larval:Protruding-mouth, RNA in situ) PMID:16929533; (Hatching:Long-pec, RNA in situ) PMID:16929533
- sp8a (sp8 transcription factor a): (Pharyngula:Prim-15, RNA in situ); (Pharyngula:Prim-25, RNA in situ)
- spint1a (serine peptidase inhibitor, Kunitz type 1 a): (Hatching:Long-pec, RNA in situ); (Pharyngula:High-pec, RNA in situ)
- wnt11 (wingless-type MMTV integration site family, member 11): (Pharyngula:Prim-25, RNA in situ); (Hatching:Long-pec, RNA in situ)
